Organism: Bos taurus
Source: Gene Ontology annotations
Aspect: biological process
Evidence codes: IBA biological aspect of ancestor; IEA electronic annotation; ISS sequence or structural similarity

Genes annotated directly (2):
- CD44 (CD44 molecule): involved in, IEA; ISS
- VIL1 (villin 1): involved in, ISS; IBA

Further genes annotated to more specific terms (5):
ARPIN, CORO1B, KANK1, RREB1, SRC

GO term: regulation of lamellipodium morphogenesis
Any process that modulates the frequency, rate or extent of lamellipodium morphogenesis.
Identifier: GO:2000392
Parent terms: is a regulation of cell morphogenesis; is a regulation of lamellipodium organization
Regulates: regulates lamellipodium morphogenesis
Child terms with annotated genes: negative regulation of lamellipodium morphogenesis (2); positive regulation of lamellipodium morphogenesis (3)
